Organism: Homo sapiens
Source: Enrichr library Reactome 2022
Set type: genes taking part in a curated pathway
Resource: https://reactome.org/download-data

Genes (201):
SMURF2, TAF10, TOMM70, GATA3, H2AC25, TGFBR1, MDM4, RIGI, PSME3, H2BC14, SMAD7, USP17L2, KEAP1, H2BC3, AREG, PSMB6, USP5, ARRB1, USP12, USP17L13, USP4, RHOT1, SMAD4, RIPK1, USP2,
IFIH1, USP7, H2AC1, H2BC17, USP17L17, USP42, PTEN, ADRM1, CCP110, PSMB10, PSMD11, SEM1, USP17L12, MDM2, WDR48, USP11, ADRB2, PSME4, DDB2, USP17L8, PSMD10, PSMB2, PSMA7, CYLD, USP26,
FKBP8, NFKBIA, USP17L20, MAT2B, USP24, H2BC5, TADA2B, PSMA1, STAM2, USP33, CDC25A, OTUB1, H2AC6, USP8, PSMA8, HIF1A, H2BC18, RNF123, PSMD2, USP48, H2AC21, PSMA4, PSMD7, TOMM20, PSME1,
USP28, USP25, H2BC9, H2AC20, PSMD5, USP17L22, USP34, H2BC12, PSMA3, UBC, PSMF1, USP19, H2AC14, USP17L21, USP17L3, PSMB8, USP20, SMAD3, RCE1, PTRH2, PSME2, USP47, H2AC19, PSMC4, TRRAP,
PSMD6, USP22, USP32, PSMB5, H2BC15, POLG2, USP44, PSMB7, TADA3, USP3, PSMC5, VDAC2, RPS27A, BIRC3, H2BC13, USP17L4, H2BC1, USP17L11, RNF146, USP17L19, TAF9B, PSMB11, PSMD12, HGS, PSMD3,
USP49, H2BC4, USP9X, MYC, UBA52, RUVBL1, MUL1, PSMC1, H2AC11, PSMC6, ATXN7, AXIN1, UBB, USP17L5, BIRC2, USP30, H2BC11, PSMA6, H2BC21, PSMA2, SNX3, USP17L1, PSMD8, SMAD2, SKP2,
PSMA5, TP53, USP15, CCNA2, TRAF6, PSMC2, USP18, RNF128, SIAH2, KAT2A, TNKS, PSMB1, UFD1, SMAD1, TNKS2, PSMD4, USP17L15, IL33, PSMC3, CLSPN, CCNA1, IDE, PSMB3, USP17L18, PSMB4,
USP37, WDR20, IKBKG, H2AC7, USP17L10, PSMB9, FOXO4, USP17L24, ARRB2, PSMD14, USP13, TAB1, PSMD13, SUDS3, BECN1, USP14, VDAC1, H2BC26, AXIN2, H2AC12, CFTR, MAP3K7, H2AC4, CDC20, PSMD9,
TANK

Gene set: Ub-specific Processing Proteases R-HSA-5689880
